GO0031432 titin binding
Homo sapiens, miEAA, miRWalk GO mature

microRNAs (11):
hsa-miR-1-3p hsa-miR-130b-5p hsa-miR-155-5p hsa-miR-181a-5p hsa-miR-26b-5p hsa-miR-27b-3p hsa-miR-29a-3p hsa-miR-320a-3p hsa-miR-335-5p hsa-miR-375-3p hsa-miR-7-5p
